Organism: Homo sapiens
Source: ChEA3 tissue library, adipose
Content: genes co-expressed with the factor in samples of this tissue

Co-expressed genes (300):
CCDC150P1, RP11-6B6.3, RP11-100G15.12, RP11-613H2.1, GPR61, ANKRD18CP, RP11-741G21.1, RPL23AP11, CTD-2547E10.6, XX-FW81066F1.2, UBE2L2, RP11-404P21.9, AC005779.2, MRPL35P3, H3P4, SI, OR52H2P, RP11-111F5.5, PTP4A1P6, LGALS9DP, AP005242.1, HMGN2P27, RP1-37E16.12, RP11-403I13.4, LINC00674,
PDE4DIPP4, UGT2B17, RP11-586K12.13, PARP4P3, RP11-15B24.3, DPPA2P4, C3orf85, RP11-403I13.9, SCAMP1, CLVS2, ALPI, RPL13P6, KRT18P60, NR2E3, CTD-2285G11.1, RP4-533D7.3, CTNNA2, SPINK7, YTHDF3, SLC39A12, LCT, ENPP7P4, RP11-84A14.6, RPS10P14, CHRM1,
RP11-508N22.9, CDH9, CEP164P1, STRIP1, RP11-343C2.7, SPTLC1P1, CPLX3, RP11-697N18.3, RP11-672F9.1, PFN1P3, GRM5, KCNJ4, ANKRD62P1, ZCCHC12, PPP1R2P1, ENPP7P1, GPR79P, RFPL1, DEFB109B, RP5-937E21.8, SMURF2P1, CEACAM20, CTC-295J13.3, BRINP3, AC092835.2,
RP11-123K3.4, RP11-303G3.6, RP13-210D15.9, RP4-614O4.11, ANTXRLP1, NDP, MGAM2, RSU1P3, PPP1R2, CDX1, CTXN2, EVX1, SERTM2, OR6F1, CA7, AC004381.8, HMGN2P35, GLUD1P6, RP11-553K23.2, HCG22, CTD-2207L17.1, HSFY2, RP11-402G3.3, KCNK4, CTD-2666L21.1,
CYP4A26P, FAM25A, KRT18P7, RP11-433C9.3, CALML3, FAM91A1, ZNF705A, SRP54-AS1, ENPP7P3, GLUD1P2, SIGLEC22P, FAM3D, PFN1P4, CD99P1, CYP4A27P, CCDC196, KRTAP5-2, RP11-307N16.6, RP11-330M2.4, DMBT1, RP11-401E9.3, RP11-77K12.5, RP11-145E5.5, RP3-465N24.5, HNRNPA1P7,
APOA4, RP11-343C2.9, RPL7P42, FSTL5, NUS1P2, SLC17A6, TRIM26BP, RP11-382B18.5, DUXAP8, CKS1BP7, RPL23AP51, RP11-1223D19.2, AF001550.9, AC144568.4, DDN, RP11-392E22.5, AC016582.2, IFITM4P, CLCA4, RP11-55J15.2, COX7BP2, TPTE2P5, CCDC175, PGBD4P3, BMS1P17,
RP11-74C1.2, CTD-2313N18.7, TRGV1, RP11-157F24.1, AC007389.1, RSU1P2, RAB40AL, RP11-23J9.7, TMEM238L, BMS1P7, RP11-157L3.6, MRPL42P4, MBL3P, RP11-885B4.2, AGAP13P, RP11-848G14.2, RP11-402G3.5, INHCAP, RP11-474N8.9, LY6D, RP11-407P15.1, AC000095.12, RP11-193F5.4, RP11-686G8.1, CFAP47,
PPP1R2P2, RP13-210D15.4, BMS1P4, UBE2Q2P6, RP11-213G2.1, PRSS51, RPL23AP53, GCSHP3, CSPG4P5, LRRC7, NBPF5P, RP11-262H14.11, UPK1A, RP11-23J9.6, ZNF705EP, GJA9, DASS-23B5.1, ST3GAL1P1, ARSLP1, RP11-231C14.6, RP11-425L10.1, CATSPERZ, OR3A3, AC007272.3, RP11-1223D19.1,
RPL23AP64, RP11-454P7.3, RP3-391O22.3, RP11-96L14.7, VPS11, OR2A4, ZP3RP, RNY4P13, KCNJ10, RP11-815J4.6, ACSM4, RPSAP41, RP11-605P22.1, FAM91A3P, OR8T1P, MS4A15, AC130709.1, LILRA4, RP11-119J18.1, TRIM31, DEFA6, DEFB109A, RP11-113C12.4, RP11-119D9.4, AC096579.13,
PFN1P6, SPDYE18, TDH, LA16C-60H5.7, PARGP1, RPS21P4, UGT2B7, ANOS2P, RP11-64D22.5, HMGN2P38, RP11-529H20.3, ACSM5P1, BP-2171C21.2, LMAN1L, RNASE7, AC009120.3, CH17-270A2.2, GLYCAM1, ATE1OSP, WASHC2FP, SERPINA15P, LYPD8, KRT18P12, WASHC2EP, DEFB109D,
RP11-403F21.4, ACMSD, OR6E1P, FAM25BP, RPL23AP34, KCNQ2, EEF1DP2, RP11-496I2.5, MIPEPP3, RP11-481L19.3, PPP1R2P4, KCNJ13, OR52V1P, SMIM2, AF011889.5, RP11-506K19.1, PTMAP4, AP002884.2, LDC1P, AC025263.3, CR848007.2, RP1-172N19.1, AC073135.8, CICP6, KHDRBS2,
RP11-248C1.3, LRRC37A15P, ALPP, NKX6-2, GIMD1, AC092798.2, AC073464.7, RP11-505K9.4, RP11-166N6.3, AC055876.1, FOXD3, PYY2, ZNF839P1, DEFB131A, CCDC192, ANKFN1, OR2A42, SLC25A24P1, RP11-403P17.5, RP11-204M4.2, CPSF1P1, LDHAL6B, RP11-50E11.2, AC007228.8, CLDN34

Transcription factor: ZNF536 (zinc finger protein 536)
